Curated Gene Ontology annotations of one organism
Evidence codes: ISS sequence or structural similarity

cell septum (cellular component, GO:0030428)
- lyrA (Lysostaphin resistance protein A): located in, ISS

cytoplasm (cellular component, GO:0005737)
- pflB (Formate acetyltransferase): located in, ISS
- ahpC (Alkyl hydroperoxide reductase C): located in, ISS

extracellular region (cellular component, GO:0005576)
- sbi (Immunoglobulin-binding protein Sbi): located in, ISS
- ptpA (Low molecular weight protein-tyrosine-phosphatase PtpA): located in, ISS

plasma membrane (cellular component, GO:0005886)
- ltaA (Proton-coupled antiporter flippase LtaA): located in, ISS
- sbi: located in, ISS
- lyrA: located in, ISS
- SAB0807 (Type II NADH:quinone oxidoreductase): located in, ISS

L-threonine metabolic process (biological process, GO:0006566)
- ilvA (L-threonine dehydratase biosynthetic IlvA): involved in, ISS

cell redox homeostasis (biological process, GO:0045454)
- SAB1283c (Bacilliredoxin SAB1283c): involved in, ISS
- SAB1387c (Bacilliredoxin SAB1387c): involved in, ISS

glycerol metabolic process (biological process, GO:0006071)
- glpK (Glycerol kinase): involved in, ISS

peptidoglycan catabolic process (biological process, GO:0009253)
- sceD (Probable transglycosylase SceD): involved in, ISS
- isaA (Probable transglycosylase IsaA): involved in, ISS

(S)-2-(5-amino-1-(5-phospho-D-ribosyl)imidazole-4-carboxamido) succinate lyase (fumarate-forming) activity (molecular function, GO:0070626)
- purB (Adenylosuccinate lyase): enables, ISS

4,4'-diapophytoene desaturase (4,4'-diaponeurosporene-forming) activity (molecular function, GO:0102223)
- crtN (4,4'-diapophytoene desaturase (4,4'-diaponeurosporene-forming)): enables, ISS

ABC-type nickel transporter activity (molecular function, GO:0015413)
- nikE (Nickel import system ATP-binding protein NikE): enables, ISS
- nikD (Nickel import system ATP-binding protein NikD): enables, ISS

ATP-dependent diacylglycerol kinase activity (molecular function, GO:0004143)
- dagK (Diacylglycerol kinase): enables, ISS

N6-(1,2-dicarboxyethyl)AMP AMP-lyase (fumarate-forming) activity (molecular function, GO:0004018)
- purB: enables, ISS

NADH dehydrogenase (quinone) (non-electrogenic) activity (molecular function, GO:0050136)
- SAB0807: enables, ISS

NADH-dependent peroxiredoxin activity (molecular function, GO:0102039)
- ahpC: enables, ISS

dihydrolipoyllysine-residue succinyltransferase activity (molecular function, GO:0004149)
- odhB (Dihydrolipoyllysine-residue succinyltransferase component of 2-oxoglutarate dehydrogenase complex): enables, ISS

formate C-acetyltransferase activity (molecular function, GO:0008861)
- pflB: enables, ISS

glycerol kinase activity (molecular function, GO:0004370)
- glpK: enables, ISS

glycine-tRNA ligase activity (molecular function, GO:0004820)
- glyQS (Glycine--tRNA ligase): enables, ISS

manganese ion binding (molecular function, GO:0030145)
- SAB1611c (Mn(2+)-dependent dipeptidase SAB1611c): enables, ISS

metallodipeptidase activity (molecular function, GO:0070573)
- SAB1611c: enables, ISS

proline:sodium symporter activity (molecular function, GO:0005298)
- putP (Sodium/proline symporter): enables, ISS

protein dimerization activity (molecular function, GO:0046983)
- glyQS: enables, ISS

protein histidine kinase activity (molecular function, GO:0004673)
- walK (Sensor protein kinase WalK): enables, ISS
- lytS (Sensor histidine kinase/phosphatase LytS): enables, ISS

protein tyrosine phosphatase activity (molecular function, GO:0004725)
- ptpA: enables, ISS

superoxide dismutase activity (molecular function, GO:0004784)
- sodM (Superoxide dismutase [Mn/Fe] 2): enables, ISS
- sodA (Superoxide dismutase [Mn/Fe] 1): enables, ISS

thiaminase activity (molecular function, GO:0050334)
- tenA (Aminopyrimidine aminohydrolase): enables, ISS

zinc ion binding (molecular function, GO:0008270)
- SAB1611c: NOT enables, ISS

Organism: Staphylococcus aureus RF122
